Organism: Mus musculus
Source: Enrichr library miRTarBase 2017
Set type: experimentally supported targets of a microRNA
Resource: http://mirtarbase.mbc.nctu.edu.tw/

Genes (120):
- Onecut2 (one cut domain, family member 2)
- Tbx22 (T-box 22)
- Cd28 (CD28 antigen)
- Cox15 (cytochrome c oxidase assembly protein 15)
- Mavs (mitochondrial antiviral signaling protein)
- Fsd1l (fibronectin type III and SPRY domain containing 1-like)
- Htt (huntingtin)
- Fam168b (family with sequence similarity 168, member B)
- Nbeal1 (neurobeachin like 1)
- Casp8 (caspase 8)
- Zfhx3 (zinc finger homeobox 3)
- Gcnt4 (glucosaminyl (N-acetyl) transferase 4, core 2 (beta-1,6-N-acetylglucosaminyltransferase))
- Septin3 (septin 3)
- Rpusd2 (RNA pseudouridylate synthase domain containing 2)
- Htr1f (5-hydroxytryptamine (serotonin) receptor 1F)
- Ubn2 (ubinuclein 2)
- Runx1 (runt related transcription factor 1)
- Entpd1 (ectonucleoside triphosphate diphosphohydrolase 1)
- Tmco1 (transmembrane and coiled-coil domains 1)
- Slc5a8 (solute carrier family 5 (iodide transporter), member 8)
- Appl1 (adaptor protein, phosphotyrosine interaction, PH domain and leucine zipper containing 1)
- Lrrc40 (leucine rich repeat containing 40)
- Gabpb1 (GA repeat binding protein, beta 1)
- D630045J12Rik (RIKEN cDNA D630045J12 gene)
- Ifi204 (interferon activated gene 204)
- Lin7a (lin-7 homolog A, crumbs cell polarity complex component)
- Mal2 (mal, T cell differentiation protein 2)
- Vps33b (vacuolar protein sorting 33B)
- Wdr46 (WD repeat domain 46)
- Zeb2 (zinc finger E-box binding homeobox 2)
- Gtf2h2 (general transcription factor II H, polypeptide 2)
- ZNF559-ZNF177
- Neu1 (neuraminidase 1)
- Ski (ski proto-oncogene)
- Tmem200a (transmembrane protein 200A)
- Rgs8 (regulator of G-protein signaling 8)
- Rbfox2 (RNA binding protein, fox-1 homolog (C. elegans) 2)
- Rorb (RAR-related orphan receptor beta)
- Il18r1 (interleukin 18 receptor 1)
- Abcc9 (ATP-binding cassette, sub-family C member 9)
- Bcl10 (B cell leukemia/lymphoma 10)
- Vdr (vitamin D (1,25-dihydroxyvitamin D3) receptor)
- Gnb4 (guanine nucleotide binding protein (G protein), beta 4)
- Znrf3 (zinc and ring finger 3)
- Pakap (paralemmin A kinase anchor protein)
- Has2 (hyaluronan synthase 2)
- Egfl6 (EGF-like-domain, multiple 6)
- Tsc22d3 (TSC22 domain family, member 3)
- Rab3c (RAB3C, member RAS oncogene family)
- Trim5 (tripartite motif-containing 5)
- Epas1 (endothelial PAS domain protein 1)
- Nxpe3 (neurexophilin and PC-esterase domain family, member 3)
- Rabgap1 (RAB GTPase activating protein 1)
- Ptprr (protein tyrosine phosphatase receptor type R)
- Wnt7a (WNT family member 7A)
- Drp2 (dystrophin related protein 2)
- Zfp518b (zinc finger protein 518B)
- Bltp3b (bridge-like lipid transfer protein family member 3B)
- Slc28a3 (solute carrier family 28 (sodium-coupled nucleoside transporter), member 3)
- Pstpip2 (proline-serine-threonine phosphatase-interacting protein 2)
- Plag1 (pleiomorphic adenoma gene 1)
- Lcorl (ligand dependent nuclear receptor corepressor-like)
- Slc6a6 (solute carrier family 6 (neurotransmitter transporter, taurine), member 6)
- Hecw1 (HECT, C2 and WW domain containing E3 ubiquitin protein ligase 1)
- Sike1 (suppressor of IKBKE 1)
- Adra1b (adrenergic receptor, alpha 1b)
- Lifr (LIF receptor alpha)
- Sema6a (sema domain, transmembrane domain (TM), and cytoplasmic domain, (semaphorin) 6A)
- Rab27a (RAB27A, member RAS oncogene family)
- Tln2 (talin 2)
- Fbrs (fibrosin)
- Ceacam1 (CEA cell adhesion molecule 1)
- Mrgpre (MAS-related GPR, member E)
- Asb7 (ankyrin repeat and SOCS box-containing 7)
- Rfx3 (regulatory factor X, 3 (influences HLA class II expression))
- Pgm3 (phosphoglucomutase 3)
- Tbc1d24 (TBC1 domain family, member 24)
- Igf2 (insulin-like growth factor 2)
- Ccdc85a (coiled-coil domain containing 85A)
- B2m (beta-2 microglobulin)
- Gramd1c (GRAM domain containing 1C)
- Rab9b (RAB9B, member RAS oncogene family)
- Rassf5 (Ras association (RalGDS/AF-6) domain family member 5)
- Txlnb (taxilin beta)
- ZNF442
- Ints8 (integrator complex subunit 8)
- Ccpg1 (cell cycle progression 1)
- Supt7l (SPT7-like, STAGA complex gamma subunit)
- Tent5a (terminal nucleotidyltransferase 5A)
- Ado (2-aminoethanethiol dioxygenase)
- Aplnr (apelin receptor)
- Slc7a11 (solute carrier family 7 (cationic amino acid transporter, y+ system), member 11)
- Nqo2 (N-ribosyldihydronicotinamide quinone reductase 2)
- Ly96 (lymphocyte antigen 96)
- KIAA1755
- Xrcc3 (X-ray repair complementing 3)
- Zfp92 (zinc finger protein 92)
- Smarca2 (SWI/SNF related BAF chromatin remodeling complex subunit ATPase 2)
- Arsk (arylsulfatase K)
- Tmem26 (transmembrane protein 26)
- Gatc (glutamyl-tRNA amidotransferase subunit C)
- Vps37a (vacuolar protein sorting 37A)
- Adamts12 (ADAM metallopeptidase with thrombospondin type 1 motif 12)
- Prkcd (protein kinase C, delta)
- Iglon5 (IgLON family member 5)
- Cnih3 (cornichon family AMPA receptor auxiliary protein 3)
- Tmem170b (transmembrane protein 170B)
- Alkbh1 (alkB homolog 1, histone H2A dioxygenase)
- Steap2 (six transmembrane epithelial antigen of prostate 2)
- Ell2 (elongation factor for RNA polymerase II 2)
- St18 (suppression of tumorigenicity 18)
- Mylk4 (myosin light chain kinase family, member 4)
- Frmd4a (FERM domain containing 4A)
- Fblim1 (filamin binding LIM protein 1)
- Slc22a8 (solute carrier family 22 (organic anion transporter), member 8)
- Golt1a (golgi transport 1A)
- Xpo7 (exportin 7)
- Klf8 (Kruppel-like transcription factor 8)
- Rock2 (Rho-associated coiled-coil containing protein kinase 2)
- Ca10 (carbonic anhydrase 10)

Gene list: mmu-miR-511-3p
